UBAP2L (Homo sapiens): relations recorded in MSigDB transcription factor motif sets

UBAP2L has its expression controlled by CRX; FOXI1; HNF1A; LEF1; PITX2; POU2F1; STAT5A; STAT6; TEF; ZEB1.